peptide chain release factor N(5)-glutamine methyltransferase activity
Mus musculus, Gene Ontology annotations

Catalysis of the reaction: L-glutaminyl-[peptide chain release factor] + S-adenosyl-L-methionine = N(5)-methyl-L-glutaminyl-[peptide chain release factor] + S-adenosyl-L-homocysteine + H+.

Identifier: GO:0102559
Parent terms: is a protein-glutamine N-methyltransferase activity
Aspect: molecular function
Evidence codes: IEA electronic annotation; ISO sequence orthology; ISS sequence or structural similarity

Genes annotated directly (1):
- Hemk1 (HemK methyltransferase family member 1): enables, IEA; ISS; ISO
